Populus tremula x Populus alba: curated Gene Ontology annotations
Source: UniProt-GOA
Evidence codes: EXP inferred from experiment

isoprene synthase activity (molecular function, GO:0034009)
- ISPS (Isoprene synthase, chloroplastic): enables, EXP PMID:11506373
